Organism: Danio rerio
Source: Alliance of Genome Resources disease annotations
Evidence codes: IEA electronic annotation

Associated genes (7):
- h3-3a (H3.3 histone A): implicated via orthology, IEA based on His3.3A (Dme)
- h3f3b.1 (H3 histone, family 3B.1): implicated via orthology, IEA based on His3.3A (Dme)
- h3f3c (H3 histone, family 3C): implicated via orthology, IEA based on His3.3A (Dme)
- h3f3d (H3 histone, family 3D): implicated via orthology, IEA based on His3.3A (Dme)
- si:ch1073-429i10.3 (si:ch1073-429i10.3): implicated via orthology, IEA based on His3.3A (Dme)
- vgll2a (vestigial-like family member 2a): implicated via orthology, IEA based on vg (Dme)
- vgll2b (vestigial-like family member 2b): implicated via orthology, IEA based on vg (Dme)

Disease: diffuse midline glioma, H3 K27-altered
A histone mutated tumor that is characterized by loss of histone H3 p.K28me3 (K27me3) methylation and located throughout the midline structures of the central nervous system. Methylation loss may be due to p.K28M (K27M) mutation in one of the histone H3 isoforms (H3.1, H3.2, or H3.3), overexpression of EZHIP, or mutation of the EGFR gene.
Identifier: DOID:0080684
Parent terms: is a high grade glioma
